# gdp-man:man3glcnac2-pp-dol alpha-1,2-mannosyltransferase activity

Organism: Homo sapiens
Source: Harmonizome dataset GO Molecular Function Annotations 2015
Set type: molecular function

Catalysis of the reaction: an alpha-D-Man-(1->3)-[alpha-D-Man-(1->6)]-beta-D-Man-(1->4)-beta-D-GlcNAc-(1->4)-D-GlcNAc-diphosphodolichol + 2 GDP-alpha-D-mannose = an alpha-D-Man-(1->2)-alpha-D-Man-(1->2)-alpha-D-Man-(1->3)-[alpha-D-Man-(1->6)]-beta-D-Man-(1->4)-beta-D-GlcNAc-(1->4)-D-GlcNAc-diphosphodolichol + 2 GDP + 2 H+. This reaction is the transfer of an alpha-D-mannosyl residue from GDP-mannose into lipid-linked oligosaccharide, forming an alpha-(1->2)-D-mannosyl-D-mannose linkage. (Gene Ontology, GO_0004377)

Genes (1):
- ALG11 (ALG11 alpha-1,2-mannosyltransferase)

Link: http://amigo.geneontology.org/amigo/term/GO:0004377
